Echovirus E7 VP2
Homo sapiens, Enrichr library Virus-Host PPI P-HIPSTer 2020

Set type: human proteins that interact, or are predicted to interact, with a virus or viral protein
Resource: http://phipster.org/

Genes (40):
- SELL (selectin L)
- SELP (selectin P)
- ICAM5 (intercellular adhesion molecule 5)
- CR2 (complement C3d receptor 2)
- CSMD1 (CUB and Sushi multiple domains 1)
- ICAM1 (intercellular adhesion molecule 1)
- SELE (selectin E)
- YWHAG (tyrosine 3-monooxygenase/tryptophan 5-monooxygenase activation protein gamma)
- SRC (SRC proto-oncogene, non-receptor tyrosine kinase)
- APOH (apolipoprotein H)
- CSMD3 (CUB and Sushi multiple domains 3)
- CFHR4 (complement factor H related 4)
- C2 (complement C2)
- VHL (von Hippel-Lindau tumor suppressor)
- MASP2 (MBL associated serine protease 2)
- SEZ6L (seizure related 6 homolog like)
- SRPX (sushi repeat containing protein X-linked)
- YWHAQ (tyrosine 3-monooxygenase/tryptophan 5-monooxygenase activation protein theta)
- CD55 (CD55 molecule (Cromer blood group))
- CD8A (CD8 subunit alpha)
- CSMD2 (CUB and Sushi multiple domains 2)
- CFB (complement factor B)
- YWHAZ (tyrosine 3-monooxygenase/tryptophan 5-monooxygenase activation protein zeta)
- SEZ6L2 (seizure related 6 homolog like 2)
- APP (amyloid beta precursor protein)
- CD46 (CD46 molecule)
- CFH (complement factor H)
- NPM1 (nucleophosmin 1)
- SUSD4 (sushi domain containing 4)
- PAPPA2 (pappalysin 2)
- C1S (complement C1s)
- FBLN7 (fibulin 7)
- SVEP1 (sushi, von Willebrand factor type A, EGF and pentraxin domain containing 1)
- C1R (complement C1r)
- GRB2 (growth factor receptor bound protein 2)
- C4BPA (complement component 4 binding protein alpha)
- CSNK2A1 (casein kinase 2 alpha 1)
- YWHAE (tyrosine 3-monooxygenase/tryptophan 5-monooxygenase activation protein epsilon)
- CFHR5 (complement factor H related 5)
- FN1 (fibronectin 1)
